Organism: Homo sapiens
Source: Harmonizome dataset GO Biological Process Annotations 2025
Set type: biological process
Association: gene-biological process associations from curated gene annotations
Measurement: association by literature curation

Genes (52):
- PCK2 (phosphoenolpyruvate carboxykinase 2, mitochondrial)
- GYS2 (glycogen synthase 2)
- EIF2B4 (eukaryotic translation initiation factor 2B subunit delta)
- USF2 (upstream transcription factor 2, c-fos interacting)
- NEUROD1 (neuronal differentiation 1)
- RACK1 (receptor for activated C kinase 1)
- PRKAA1 (protein kinase AMP-activated catalytic subunit alpha 1)
- GPLD1 (glycosylphosphatidylinositol specific phospholipase D1)
- PAX2 (paired box 2)
- PRKAA2 (protein kinase AMP-activated catalytic subunit alpha 2)
- SELENOS (selenoprotein S)
- IRS2 (insulin receptor substrate 2)
- EIF2B5 (eukaryotic translation initiation factor 2B subunit epsilon)
- MAP4K5 (mitogen-activated protein kinase kinase kinase kinase 5)
- EIF2B3 (eukaryotic translation initiation factor 2B subunit gamma)
- TCF7L2 (transcription factor 7 like 2)
- THBS1 (thrombospondin 1)
- EIF2B1 (eukaryotic translation initiation factor 2B subunit alpha)
- UNC13B (unc-13 homolog B)
- KHK (ketohexokinase)
- SELENOT (selenoprotein T)
- APOA2 (apolipoprotein A2)
- LIN28A (lin-28 RNA binding posttranscriptional regulator A)
- PFKL (phosphofructokinase, liver type)
- IGF1R (insulin like growth factor 1 receptor)
- KCNB1 (potassium voltage-gated channel subfamily B member 1)
- OGT (O-linked N-acetylglucosamine (GlcNAc) transferase)
- ADCY8 (adenylate cyclase 8)
- GPER1 (G protein-coupled estrogen receptor 1)
- RPTOR (regulatory associated protein of MTOR complex 1)
- SLC30A8 (solute carrier family 30 member 8)
- MAFA (MAF bZIP transcription factor A)
- UCP2 (uncoupling protein 2)
- LPL (lipoprotein lipase)
- HNF1A (HNF1 homeobox A)
- CYP7A1 (cytochrome P450 family 7 subfamily A member 1)
- XBP1 (X-box binding protein 1)
- ERN1 (endoplasmic reticulum to nucleus signaling 1)
- SLC39A14 (solute carrier family 39 member 14)
- ZNF236 (zinc finger protein 236)
- ADIPOQ (adiponectin, C1Q and collagen domain containing)
- MAP4K2 (mitogen-activated protein kinase kinase kinase kinase 2)
- PCK1 (phosphoenolpyruvate carboxykinase 1)
- ZBTB20 (zinc finger and BTB domain containing 20)
- EIF2B2 (eukaryotic translation initiation factor 2B subunit beta)
- PRKCA (protein kinase C alpha)
- USF1 (upstream transcription factor 1)
- ZBED3 (zinc finger BED-type containing 3)
- TRA2B (transformer 2 beta homolog)
- GAS6 (growth arrest specific 6)
- VAMP2 (vesicle associated membrane protein 2)
- SOX4 (SRY-box transcription factor 4)

Gene list: response to glucose
Any process that results in a change in state or activity of a cell or an organism (in terms of movement, secretion, enzyme production, gene expression, etc.) as a result of a glucose stimulus. (Gene Ontology, GO_0009749)
Link: http://amigo.geneontology.org/amigo/term/GO:0009749
